Organism: Homo sapiens
Source: Enrichr library Rare Diseases GeneRIF Gene Lists
Set type: genes associated with a disease
Resource: https://www.ncbi.nlm.nih.gov/gene/about-generif

Genes (177):
TRPV1, NAMPT, PGR, CAT, CACNA1E, SLC1A2, NRIP1, KCNN3, TNF, CYP2C19, GRIA4, HDAC3, SNCA, ANK3, SRR, ITGB3, CYP3A4, ACSL5, SOD2, PRRT2, AOC1, CYP1A1, IL1B, VWA8, SCN1A,
HCRTR1, PPARD, SOD1, EDNRA, CALCA, ANKK1, DRD2, ROCK2, ESR2, CD40LG, RAMP1, DRD3, HTR1A, KCNK18, VDR, MTHFR, CACNA1A, SLC6A4, STX1A, S100B, GABRA3, APOE, TNFRSF1B, PER3, APEX1,
ORAI1, AGT, CSNK1D, NRP1, HCRT, MMP9, STAT6, IL6, HTR2A, ESM1, TRPV3, PNKD, FMR1, NOTCH3, ADH4, TPH2, ACE, ADCYAP1, TGFB1, GC, MTHFD1, SLCO1A2, PDGFB, HCRTR2, DAO,
PON1, NNMT, GABRR1, AQP1, ENO2, SHBG, MTDH, PLAUR, BDNF, FSHR, ICAM1, GABBR2, GABRG2, NOTCH4, TRPM8, LPA, CYP19A1, MEPE, CXCL8, HTR1B, UTS2, ABCB1, STIM1, MEIS1, CRCP,
GRIA1, NBEA, PHACTR1, BACE1, IL2, GRIA2, CNR1, ADRA2B, ATP1A2, SLC20A2, CLDN5, MTRR, SYNE1, CXCL12, CYP2D6, COMT, GRIA3, TLR4, MAOA, GNB3, MEF2D, RETN, PDGFRB, NOS3, PRNP,
MAOB, NLRP12, PPARG, IRX4, AHSG, HNMT, NRXN3, MTR, CCR2, SLC2A1, CACNA1C, LRP1, DBH, ATP1A3, CPQ, TSPAN2, NOS2, SST, IL10, XRCC3, HRH3, PLCE1, POU2F1, LTA, HTR1D,
GNAI2, PTX3, PRDM16, SVEP1, MMP2, PTGS2, F8, OPRM1, TOP6BL, CYP1A2, TNFSF10, PRL, ADIPOQ, ERCC2, F2, NPFF, PPARA, NOS1, F5, ASTN2, VIP, ESR1, MT-TL1, OGG1, CLOCK,
VEGFA, POMC

Gene list: Cough headache
